# lipid metabolism disorder

Organism: Homo sapiens
Source: Harmonizome dataset DISEASES Experimental Gene-Disease Association Evidence Scores
Set type: disease
Association: gene-disease associations by integrating evidence from experimental studies
Measurement: genetic association by data aggregation from genome-wide association and other genetic association studies

An inherited metabolic disorder that involves the creation and degradation of lipids. (Human Disease Ontology, DOID_3146)

Genes (36):
CETP, ZPR1, CELSR2, LPL, APOB, GCKR, APOC1, LDLR, LIPC, ABCG8, ACAA2, FADS1, NUTF2, CILP2, HMGCR, TIMD4, ABCA1, PCIF1, KCTD10, TTC39B, HNF4A, KLHL1, XKR6, RAB11B, SUGP1,
HNF1A, GALNT2, DOCK7, DSG1, ZNF568, NALF1, BAZ1B, TRPM3, PTEN, PDSS2, CEP162
